mitotic actomyosin contractile ring, distal actin filament layer
Aspergillus nidulans FGSC A4, Gene Ontology annotations

The region of the mitotic actomyosin ring containing actin filaments and cross linkers, myosin motors, and connections to the plasma membrane through the intermediate layer. It is further from the plasma membrane than the intermediate layer which it is adjacent to.

Identifier: GO:0120106
Synonyms: actomyosin contractile ring, distal actin filament layer
Parent terms: is a cellular anatomical structure; part of mitotic actomyosin contractile ring
Aspect: cellular component
Evidence codes: IEA electronic annotation

Genes annotated directly (1):
- acnA: is active in, IEA
